Relations of Homo sapiens NFIX in MSigDB transcription factor motif sets, through Pathway Commons

NFIX has its expression controlled by ALX1; ATP12A; BPTF; CBFA2T2; CBFA2T3; CEBPA; CRX; CUX1; DBP; ESRRA; FOXA2; FOXD3; FOXF2; FOXJ1; FOXJ2; FOXO1; FOXO3; FOXO4; GTF2A1; GTF2A2; HMGA1; HNF1A; IRF1; IRF7; LEF1.
NFIX has its expression controlled by MAZ; MEF2A; NF1; ONECUT1; PAX4; PDX1; PITX2; POU2F1; POU3F2; REPIN1; SOX9; SREBF1; SRY; TCF3; TCF4; TEF; TRAF4; VSX1; ZEB1; ZNF384.